Organism: Rattus norvegicus
Source: miEAA, GO Annotations indirect mature

microRNAs (1):
rno-miR-9a-5p

microRNA set: secretion (GO:0046903)
